ODRONEXTAMAB
Homo sapiens, DGIdb

Targets (4):
- CD3D (CD3 delta subunit of T-cell receptor complex): binder; ChEMBL
- CD3E (CD3 epsilon subunit of T-cell receptor complex): binder; ChEMBL
- CD3G (CD3 gamma subunit of T-cell receptor complex): binder; ChEMBL
- MS4A1 (membrane spanning 4-domains A1): antibody, binder; ChEMBL, GuideToPharmacology, TTD
